DNTTIP2 (Homo sapiens): relations recorded in MSigDB transcription factor motif sets

DNTTIP2 has its expression controlled by ARNT; MYC.